microRNA set: GO0035457 cellular response to interferon alpha
Species: Mus musculus
Database: miEAA, miRWalk GO mature

microRNAs (2):
mmu-miR-34b-5p, mmu-miR-140-5p
